# transcription termination site sequence-specific DNA binding

Organism: Saccharomyces cerevisiae S288C
Source: Gene Ontology annotations
Aspect: molecular function
Evidence codes: IBA biological aspect of ancestor

Binding to a sequence of DNA that promotes termination by RNA polymerase. The transcribed region might be described as a gene, cistron, or operon.

Genes annotated directly (1):
- SEN1 (DNA/RNA helicase SEN1): enables, IBA

Identifier: GO:0001147
Parent terms: is a transcription cis-regulatory region binding
